# CARUBICIN

Organism: Homo sapiens
Source: Harmonizome dataset DGIdb Drug Targets 2026
Set type: drug
Association: protein-drug associations by data aggregation and curation
Measurement: association by data aggregation

Genes (9):
- BLM (BLM RecQ like helicase)
- THRB (thyroid hormone receptor beta)
- HTT (huntingtin)
- RECQL (RecQ like helicase)
- APEX1 (apurinic/apyrimidinic endodeoxyribonuclease 1)
- POLK (DNA polymerase kappa)
- MAPT (microtubule associated protein tau)
- EHMT2 (euchromatic histone lysine methyltransferase 2)
- AR (androgen receptor)

Link: https://dgidb.org/results?searchType=drug&searchTerms=CARUBICIN
